# Endothelial cell, Undefined, Bladder Cancer

Organism: Homo sapiens
Source: CellMarker 2.0
Tissue: Undefined
Condition: Bladder Cancer

Marker genes (3):
- CLDN5 (claudin 5): experiment (PMID 34480339)
- PECAM1 (platelet and endothelial cell adhesion molecule 1): experiment (PMID 34480339)
- VWF (von Willebrand factor): experiment (PMID 34480339)

Cell Ontology: CL:0000115
Papers: Single-cell RNA sequencing reveals the epithelial cell heterogeneity and invasive subpopulation in human bladder cancer. International journal of cancer 2021 (PMID 34480339)
